Organism: Homo sapiens
Source: Enrichr library Rare Diseases AutoRIF ARCHS4 Predictions
Set type: genes associated with a disease
Resource: https://amp.pharm.mssm.edu/geneshot/

Genes (200):
PRR12, DVL1, UPF1, SYMPK, NEURL4, VARS1, LSS, TRAF7, SRRM2, SLC12A4, HDLBP, DOT1L, PKD1P1, TTYH3, TSPAN9, CLPTM1, SEC61A1, NOMO1, HUWE1, TAOK2, DHX37, RAI1, USP19, REXO1, PTBP1,
PCNX3, PLEKHM2, SCAF1, PRPF8, CLUH, SNRNP200, NPLOC4, PKD1P6, TRIO, EPHB4, MTA1, INTS1, NACC1, ANKRD52, TRIM28, ATXN2L, SPTBN1, BLTP2, NCOR2, CCDC85C, PLXNB2, SEC16A, CPSF1, EEF2, HIRA,
ZSWIM8, GTF2I, HTT, U2AF2, CHD4, ARFGAP1, VAV2, CNOT12, LMNB2, CIC, NFE2L1, HYOU1, SETD1A, ZC3H7B, OBSL1, MTOR, ATP2A2, RRBP1, NUMA1, RNF40, PPP6R2, INF2, POM121, PIEZO1, DAB2IP,
GPR107, FAM168B, PRRC2B, LZTS2, EIF4G1, LRP5, SELENON, GTF3C1, GANAB, PLXNA1, INPPL1, PLCG1, PTPRS, DVL3, ZBTB12, ABL1, DAG1, PCYT2, POLR2A, TRRAP, ZNF865, ALDH4A1, UBR4, CNOT3, RPTOR,
SNX33, CCAR2, MAP4, MAZ, ATXN7L3, DDB1, CEP170B, GATAD2A, TNPO2, KDM5C, UBFD1, RP11-958N24.1, ARHGAP35, ATN1, HNRNPUL1, LAMB2, HNRNPL, HMGXB3, CABIN1, ZNF592, MFN2, TNRC18, PRRC2A, HCFC1, CDC42BPB,
MTSS2, TCF20, AP3D1, KHSRP, POR, COL18A1, WIZ, SBF1, ANAPC2, GCN1, FBXL19, PTK7, MCM3AP, PTPN23, NDST1, SLC39A7, SMPD4, SAMD4B, WNK1, MYO18A, KMT2B, RANGAP1, ZCCHC14, INCENP, ASXL1,
SRCAP, ARHGEF11, KIF13A, KIF1C, TBC1D9B, MTCL2, BAG6, GPT2, AKT1, SPTAN1, CHERP, SUPT6H, UBA1, STRN4, ERF, GBF1, MYBBP1A, SREBF2, BCAR1, SKI, CARM1, EIF3B, EP400, MAST2, HERC2,
MICAL3, SCRIB, TMEM63B, MOGS, EXOC7, RP11-1212A22.1, SIN3B, ARHGEF17, AKT1S1, DIDO1, ILF3, NOP9, MPRIP, LARP1, CDK16, PHRF1, SLC4A2, DYNC1H1, URB1, SPINDOC, LONP1, ATRN, SMG5, ACIN1, MEGF8

Set: Atrioventricular septal defect
